# GOBP_REGULATION_OF_BIOMINERAL_TISSUE_DEVELOPMENT

Organism: Homo sapiens
Source: MSigDB 2026.2.Hs, GO biological process

regulation of biomineral tissue development

Members (90):
- ACTN3 (actinin alpha 3)
- ACVR1 (activin A receptor type 1)
- ACVR2A (activin A receptor type 2A)
- ACVR2B (activin A receptor type 2B)
- ADGRG6 (adhesion G protein-coupled receptor G6)
- ADGRV1 (adhesion G protein-coupled receptor V1)
- AHSG (alpha 2-HS glycoprotein)
- ALOX5 (arachidonate 5-lipoxygenase)
- AMELX (amelogenin X-linked)
- AMTN (amelotin)
- ANKH (ANKH inorganic pyrophosphate transport regulator)
- ANO6 (anoctamin 6)
- ASPN (asporin)
- ATP2B1 (ATPase plasma membrane Ca2+ transporting 1)
- ATRAID (all-trans retinoic acid induced differentiation factor)
- BCOR (BCL6 corepressor)
- BGLAP (bone gamma-carboxyglutamate protein)
- BMP2 (bone morphogenetic protein 2)
- BMP2K (BMP2 inducible kinase)
- BMP4 (bone morphogenetic protein 4)
- BMP6 (bone morphogenetic protein 6)
- BMP7 (bone morphogenetic protein 7)
- BMPR1A (bone morphogenetic protein receptor type 1A)
- BMPR1B (bone morphogenetic protein receptor type 1B)
- BMPR2 (bone morphogenetic protein receptor type 2)
- CCL3 (C-C motif chemokine ligand 3)
- CCN1 (cellular communication network factor 1)
- CCR1 (C-C motif chemokine receptor 1)
- CDON (cell adhesion associated, oncogene regulated)
- CEBPB (CCAAT enhancer binding protein beta)
- CFTR (CF transmembrane conductance regulator)
- CYP27B1 (cytochrome P450 family 27 subfamily B member 1)
- DDR2 (discoidin domain receptor tyrosine kinase 2)
- ECM1 (extracellular matrix protein 1)
- ENAM (enamelin)
- ENPP1 (ectonucleotide pyrophosphatase/phosphodiesterase 1)
- FBN2 (fibrillin 2)
- FBXO5 (F-box protein 5)
- FGF23 (fibroblast growth factor 23)
- FZD9 (frizzled class receptor 9)
- GAS6 (growth arrest specific 6)
- GPM6B (glycoprotein M6B)
- GREM1 (gremlin 1, DAN family BMP antagonist)
- HEY1 (hes related family bHLH transcription factor with YRPW motif 1)
- HEY2 (hes related family bHLH transcription factor with YRPW motif 2)
- ISG15 (ISG15 ubiquitin like modifier)
- KL (klotho)
- LTF (lactotransferrin)
- MEF2C (myocyte enhancer factor 2C)
- MGP (matrix Gla protein)
- MIR208A (microRNA 208a)
- MMP20 (matrix metallopeptidase 20)
- NBR1 (NBR1 autophagy cargo receptor)
- NELL1 (neural EGFL like 1)
- NOS3 (nitric oxide synthase 3)
- NOTCH1 (notch receptor 1)
- NOTUM (notum, palmitoleoyl-protein carboxylesterase)
- ODAPH (odontogenesis associated phosphoprotein)
- OSR1 (odd-skipped related transcription factor 1)
- OSR2 (odd-skipped related transciption factor 2)
- P2RX7 (purinergic receptor P2X 7)
- PKDCC (protein kinase domain containing, cytoplasmic)
- PTH (parathyroid hormone)
- PTK2B (protein tyrosine kinase 2 beta)
- PTN (pleiotrophin)
- RFLNA (refilin A)
- RFLNB (refilin B)
- ROCK1 (Rho associated coiled-coil containing protein kinase 1)
- ROCK2 (Rho associated coiled-coil containing protein kinase 2)
- RXRA (retinoid X receptor alpha)
- RXRB (retinoid X receptor beta)
- S1PR1 (sphingosine-1-phosphate receptor 1)
- SGMS2 (sphingomyelin synthase 2)
- SLC20A2 (solute carrier family 20 member 2)
- SLC4A2 (solute carrier family 4 member 2)
- SLC8A1 (solute carrier family 8 member A1)
- SMAD3 (SMAD family member 3)
- SOX9 (SRY-box transcription factor 9)
- SRGN (serglycin)
- STATH (statherin)
- TENT5A (terminal nucleotidyltransferase 5A)
- TFAP2A (transcription factor AP-2 alpha)
- TGFB1 (transforming growth factor beta 1)
- TMEM119 (transmembrane protein 119)
- TRPM4 (transient receptor potential cation channel subfamily M member 4)
- TWIST1 (twist family bHLH transcription factor 1)
- TXLNG (taxilin gamma)
- VDR (vitamin D receptor)
- WNT4 (Wnt family member 4)
- WNT6 (Wnt family member 6)

Exact source: GO:0070167
